Gene set: Hematopoietic PBMC BTO:0001008 81213151614 replicate02-2
Species: Homo sapiens
Database: Enrichr library ProteomicsDB 2020
Set type: proteins with high abundance in a cell line or tissue by mass spectrometry
Resource: https://www.proteomicsdb.org/

Genes (46):
- NDEL1 (nudE neurodevelopment protein 1 like 1)
- SIK2 (salt inducible kinase 2)
- PPL (periplakin)
- BARD1 (BRCA1 associated RING domain 1)
- FCER1G (Fc epsilon receptor Ig)
- TNRC6C (trinucleotide repeat containing adaptor 6C)
- TTC21B (tetratricopeptide repeat domain 21B)
- LMTK2 (lemur tail kinase 2)
- LYST (lysosomal trafficking regulator)
- FAAP100 (FA core complex associated protein 100)
- USP40 (ubiquitin specific peptidase 40)
- CBFA2T2 (CBFA2/RUNX1 partner transcriptional co-repressor 2)
- AHDC1 (AT-hook DNA binding motif containing 1)
- GTF2IRD1 (GTF2I repeat domain containing 1)
- ADAT1 (adenosine deaminase tRNA specific 1)
- KDM6A (lysine demethylase 6A)
- LARP6 (La ribonucleoprotein 6, translational regulator)
- TBX3 (T-box transcription factor 3)
- RGL2 (ral guanine nucleotide dissociation stimulator like 2)
- FBXO11 (F-box protein 11)
- ITGB8 (integrin subunit beta 8)
- SREBF2 (sterol regulatory element binding transcription factor 2)
- CASZ1 (castor zinc finger 1)
- REST (RE1 silencing transcription factor)
- TNRC18 (trinucleotide repeat containing 18)
- SETDB1 (SET domain bifurcated histone lysine methyltransferase 1)
- CSPP1 (centrosome and spindle pole associated protein 1)
- BCOR (BCL6 corepressor)
- COG4 (component of oligomeric golgi complex 4)
- MANSC1 (MANSC domain containing 1)
- SNX14 (sorting nexin 14)
- EPC1 (enhancer of polycomb 1)
- EVI5 (ecotropic viral integration site 5)
- TRERF1 (transcriptional regulating factor 1)
- TPCN1 (two pore segment channel 1)
- ARHGAP39 (Rho GTPase activating protein 39)
- TNIK (TRAF2 and NCK interacting kinase)
- PHF21A (PHD finger protein 21A)
- PRUNE2 (prune homolog 2 with BCH domain)
- PLXNA2 (plexin A2)
- PHF12 (PHD finger protein 12)
- LATS1 (large tumor suppressor kinase 1)
- SENP6 (SUMO specific peptidase 6)
- ZBTB2 (zinc finger and BTB domain containing 2)
- POLI (DNA polymerase iota)
- STARD13 (StAR related lipid transfer domain containing 13)
